# 2-dehydropantoate 2-reductase activity

Organism: Candidozyma auris
Source: Gene Ontology annotations
Aspect: molecular function
Evidence codes: IEA electronic annotation

Catalysis of the reaction: (R)-pantoate + NADP+ = 2-dehydropantoate + H+ + NADPH.

Genes annotated directly: enables, IEA (5):
- CJI97_001008
- CJI97_002489
- B9J08_003763
- B9J08_000989
- CJI97_003835

Identifier: GO:0008677
Parent terms: is a oxidoreductase activity, acting on the CH-OH group of donors, NAD or NADP as acceptor
